GO term: procollagen-proline 4-dioxygenase activity
Species: Xenopus laevis
Database: Gene Ontology annotations
Description: Catalysis of the reaction: procollagen L-proline + 2-oxoglutarate + O2 = procollagen trans-4-hydroxy-L-proline + succinate + CO2.
Identifier: GO:0004656
Synonyms: procollagen-proline,2-oxoglutarate-4-dioxygenase activity
Parent terms: is a procollagen-proline dioxygenase activity; is a peptidyl-proline 4-dioxygenase activity
Aspect: molecular function
Evidence codes: IEA electronic annotation

Genes annotated directly: enables, IEA (4):
- p4ha2.S (prolyl 4-hydroxylase, alpha polypeptide 2 S homeolog)
- p4ha2.L (prolyl 4-hydroxylase, alpha polypeptide 2 L homeolog)
- p4ha1.L (prolyl 4-hydroxylase, alpha polypeptide 1 L homeolog)
- p4ha1.S (prolyl 4-hydroxylase, alpha polypeptide 1 S homeolog)
